muscle cell fate specification (GO:0042694)
Caenorhabditis elegans, WormEnrichr library GO Biological Process GeneRIF Predicted zscore

Set type: genes predicted for the term from their co-expression with genes already linked to it

Genes (200):
eyg-1, mks-3, rrc-1, flcn-1, twf-2, rhgf-2, F33G12.6, ttyh-1, vab-3, lin-17, K09F5.6, ugt-50, bkip-1, igcm-3, tctn-1, unc-6, del-2, dyf-1, syd-2, unc-44, plx-2, fmi-1, cutl-9, ceh-20, din-1,
ldb-1, unc-70, nhr-270, tsp-17, C03A3.1, F59B2.9, ceh-6, syg-2, toca-1, smp-1, dpy-21, magi-1, nlr-1, rig-1, cam-1, F14B4.1, dgn-1, miz-1, unc-5, hlb-1, C16H3.3, mig-10, C11H1.7, grdn-1, chts-1,
sor-1, mps-2, crb-1, ZK512.1, C35E7.4, dsh-1, F13E9.11, ceh-22, egl-46, myrf-2, unc-115, dip-2, nphp-1, kal-1, mig-38, ddr-2, F47G4.4, cbp-1, sdn-1, ceh-34, agr-1, let-526, gei-4, dmd-4, F20C5.6,
cutl-28, dex-1, C56G2.4, syd-9, scpl-3, jmjd-3.1, ajm-1, sfrp-1, zag-1, lit-1, dpy-27, F59B2.8, C52B9.8, atf-2, hbl-1, Y64G10A.7, lim-7, ptp-1, unc-3, Y110A2AL.4, osg-1, cfz-2, chd-7, ptr-25, ces-1,
W04A8.4, dep-1, faxc-1, chd-3, T09B4.5, ncam-1, nab-1, bbs-9, col-121, ttbk-7, F10G8.8, C11E4.6, mbk-2, gldi-4, rig-5, cdh-3, fkb-7, let-19, tol-1, dma-1, F53B3.5, pat-9, atf-6, F57A8.1, gogo-1,
dyf-7, aat-3, C17G1.5, Y116A8C.3, tag-275, cdh-4, asd-2, F26E4.7, tag-278, insc-1, nep-16, elt-6, sup-37, set-19, dlg-1, che-2, ZK287.1, coh-1, ifa-3, C06B8.7, frm-2, lgl-1, cwn-2, ebax-1, vab-1,
cnt-2, afd-1, lrch-1, pha-4, sym-2, col-76, mec-8, ncx-3, syg-1, cdh-9, dys-1, R03H10.2, zig-10, ast-1, alg-1, lron-11, ten-1, T05A7.11, cank-26, dpy-22, daf-19, mab-20, egl-30, nsy-4, F11D5.1,
C08F1.11, C45B11.6, gap-2, ZK822.1, cest-17, sax-3, F52G3.1, jbts-14, C05E11.3, W03G11.4, mig-15, K01A2.3, C44H9.7, spc-1, F46H5.4, madd-2, Y47G6A.32, eri-12, rga-2, ptp-3, C08G9.2, set-20, B0198.3, unc-73, zfp-1
